# increased adenylyl cyclase activity

Organism: Schizosaccharomyces pombe
Source: PomBase single-locus phenotype annotations

A molecular function phenotype in which the observed rate of adenylyl cyclase activity is increased.

Genes whose perturbation gives this phenotype (2):
- cap1 (adenylyl cyclase-associated protein Cap1): cap1+ (wild_type, Overexpression, Enzyme assay data) PMID:1550959
- cyr1 (adenylate cyclase): cyr1+ (wild_type, Overexpression, Enzyme assay data) PMID:1863602; cyr1+ (wild_type, Overexpression, Enzyme assay data) PMID:2172964

Identifier: FYPO:0001842
Synonyms: increased adenylate cyclase activity
Parent terms: is a increased catalytic activity; is a abnormal adenylyl cyclase activity
